Organism: Homo sapiens
Source: ChEA3 tissue library, cervix
Content: genes co-expressed with the factor in samples of this tissue

Co-expressed genes (300):
TPCN1 VAMP1 SUGP2 GOLGA2P5 RBM33 SETD5 HCN3 WASH2P DNHD1 SEC31B MZF1 PILRB NUP210 RAD54L GUCY2EP CCDC57 SLC7A6 NPHP4 RAB17 GABRE DDX12P DDX11 MRPS25 FAM193B ZNF692
PLCXD1 RP11-22B23.1 OBSCN FHIP1B MOV10 MSH5 NISCH ACAD9 AMER1 TICRR DDX39B MLLT6 SLC29A2 KAT2A ZNF76 ACADVL NUP85 NSUN5P1 LRP5L RBP5 RGL3 FANCA CAD TMEM63A TTLL3
WDR59 KCNC4 FAM229A MTCL1 CAMKK1 NR2C2 ESPL1 ADCY6 TRIM66 CLSTN3 CDK5RAP3 MRI1 ATG16L2 ZNF767P TBC1D8 ANKRD23 SGSH MTMR9LP CDK18 PI4KAP2 CELF1 DIP2A PIF1 CNNM3 TOP3B
DHRS11 PDP2 FNBP4 ESRP2 DCAF8 KIF18B YJEFN3 CORO6 LENG8 WASH3P CDCA3 ZFYVE27 GOLGA8B ANKHD1-EIF4EBP3 PABPC1L AC024937.6 ILF3 SLC2A11 POLE AOC2 NADSYN1 ASIC1 ECEL1 PPOX ADAMTS13
IP6K2 UNC5CL MAN2A2 KMT2D WASH6P STARD8 RPL32P3 RGL4 ATP13A1 CDK10 TROAP FBF1 DCAF1 ZFC3H1 NBPF8 ENOSF1 TAS2R5 RTL10 LPCAT3 SLC22A5 CHRND MOGS AHSA2P RP4-800G7.2 LHX4
ABCA2 MSTO1 GSE1 SLC3A2 TMEM198B CLTCL1 CUL7 GOLGA8A NFRKB NAT9 NEU3 HSF4 PHF12 FKBP10 PAN2 GCN1 WASH5P MSH5-SAPCD1 DRC2 TRIM65 CELSR2 CLK2 ITPR3 GALT FOXL2NB
ZNF496 AC093838.4 PPIP5K1 FBXO41 ERCC3 PAQR6 PHKA2 ZMYM3 TTLL4 DGKD SPATA46 GPIHBP1 SNORC HOXB5 NFATC2IP OTOG ADCY3 GLB1L2 UBE2G2 TUBGCP4 CHDH SLC29A1 AGER DELE1 CLDN15
MAST2 RP11-526D8.7 PDE8A CNTROB FAM120C WDR27 OR4F21 RP11-315D16.2 PSEN2 CPT1B TMEM94 DRC4 ANKMY1 PRPF40B ITGA2B DENND3 ASXL1 MSTO2P PPRC1 ATXN2 RP11-619A10.1 NRBP2 SRRM2 TMED4 ENGASE
GGA1 TRMU ACBD4 POLL IFT140 ZBTB5 SYNGAP1 SCARB1 CLUHP3 KIAA0319L PPP2R3B LETMD1 TNPO2 INTS3 PIEZO1 POLR3E RP11-261C10.7 TCERG1 JRK SORBS2 AC090945.1 CTBP2P8 MYO19 DIDO1 LRP8
MATCAP1 CEP164 GBA1LP TSEN54 TMCO6 MUM1 NPRL2 CSTL1 NOP2 BRD9 TAS2R6P RCCD1 SKIC2 SLC25A29 MTG1 TMEM44 NOD1 XPO5 C15orf62 ZDHHC23 KCNK5 GDPD5 CENPT AL354822.1 RNF207
LMBR1L TRABD2A HMGXB3 CEP72 QTRT1 NCAPD3 SIK2 SNRNP200 TSPO2 PSMG4 CLK3 ACAD10 CDH24 RP4-816N1.8 EME1 SLC5A6 TENT4A MSI2 FAM219B RP5-875O13.7 KLHDC4 DUSP8P1 PCNT PGAP2 STK36
STARD9 AKAP1 DDX17 TJAP1 TYSND1 CRELD1 SREBF1 IPO9 FHOD1 MYO18A NAXD WHRN VPS4A POLG HYAL1 GREB1L SLC26A6 SPACA3 DPAGT1 CUL9 NR6A1 RPUSD3 PRPF38B IQGAP3 L1CAM

Transcription factor: PRDM15 (PR/SET domain 15)
